# ZFP2 (ZFP2 zinc finger protein)

Organism: Homo sapiens
Source: ChEA3 tissue library, breast
Content: genes co-expressed with the factor in samples of this tissue

Co-expressed genes (300):
AF013593.1, RP11-453N3.1, TMEM105, CHEK2P4, RP11-1437A8.7, RP11-23E10.7, CACNG3, RP11-93B21.1, RP11-810F22.1, OR52Y1P, DNAJB8, ZNF215, CYMP, RPS27P5, RP11-292K15.2, OPN1LW, CACNB1, KRTAP22-1, COQ5, REXO1L9P, LL0XNC01-37G1.2, GAPDHP53, AC130709.1, RP11-589C21.1, RP11-17M15.2,
RP11-16P20.2, GU182343.1, CH507-254M2.4, MPTX1, FAM166AP1, CTB-164L20.1, ARF1P1, MC3R, LRIT2, RP11-562I5.1, OR4G11P, RP11-266E8.2, BEAN1, RP11-728L1.1, NOC2LP2, TUBB4BP5, RP5-933K21.2, VENTXP2, KRT19P3, RP11-15J23.1, RP11-702L6.1, RP11-383G10.1, FAM47C, LIN28AP1, KRT8P46,
AL672296.1, TRIM51CP, OR5BC1P, RFC5P1, RP1-278E11.3, RP4-809F18.1, RP11-169E6.3, IGHVIV-44-1, RP11-509P12.1, USP17L3, RP11-476I15.5, SLC25A6P6, HOXB2, KNCN, RP11-583F24.6, RP11-882I15.1, IQCF2, RP11-598O12.1, PRAMEF28P, RPL23AP73, RP11-312A15.1, TRIM64C, AC006355.3, RP11-551G24.3, RP5-1068B5.1,
MTATP6P27, SNX19P2, MTCO2P7, RP11-349A22.2, PGAM4P1, DPPA5, DPRXP7, RP4-764D2.1, CYP1D1P, OR4F14P, OR1R1, RPS19P6, CDCA4P2, IL18RAP, AC023347.2, ZNF734P, PGAM1P12, ZNF461, RP11-506B6.5, SALL1P1, RP11-467J12.3, TRIM68, RPL7AP25, RP11-342M3.2, OR5AN2P,
MTCYBP17, ATP5MC1P7, FAM163B, AC073551.1, SCN11A, COLGALT2, WDR82P1, CTD-2535P7.2, ASH2LP1, RP11-959F10.4, CTD-2356P16.6, OR2U1P, TSPAN32, NAIF1, RP5-884C9.3, AC097374.2, PKMP5, OCA2, CTD-2195M15.1, OR8J2, HM13, SLC9A3P3, CABYR, CCM2, TMCC2,
ODF1, RP3-412A9.15, OR7D4, EIF3KP2, RPS26P30, RP11-632K20.6, CABYRP1, RIPPLY1, NACAP5, CEP89, RP11-68E19.1, RPL17P3, DUTP7, RP11-299H22.3, RP4-800O15.3, OR4K8P, LDHAL6B, RP11-403P17.5, OR4F16, OR4F29, LILRA3, RP11-321E2.11, RP11-119J18.1, OR4D8P, FAM86C2P,
AC080125.1, DHX9P1, TFDP3, RPL36AP29, RP5-926E3.1, RP11-696F10.1, CSNK1A1P1, IGSF22, PTGER4P2, RPSAP11, RP11-177C12.4, CIAPIN1P, FAM181B, RP11-322E11.1, IGHV7-56, ARHGAP44, LL22NC03-23C6.12, MRPL15P1, CNDP2, RP11-45J1.1, MTCO1P7, ALG1L8P, OR13H1, FMO10P, RP11-392L5.2,
OR11G2, OR1D3P, KRTAP6-3, XTBD1, RP11-77I22.4, PGAM1P1, RP11-463H24.1, RP1-161N10.1, WTAPP1, RP11-77B22.1, UBTFL5, IGKV1-37, PRG2, HTR7P1, RP11-40F6.1, RP4-738P11.4, RPL13P4, RPL7P44, CTC-394G3.2, KRT43P, ACR, ADGB, REXO1L12P, CES5A, RP11-723O4.3,
RP11-579D7.8, ILF2P2, CLUHP5, RP11-294C11.10, TOMM22P6, DNAH2, MRGPRD, OR2M4, OR9K2, CH17-39B16.2, RP11-39C10.1, CDK15, KB-1572G7.4, CDK2AP2P3, RP11-261C10.8, ACTN4P2, DEFB115, AC130464.1, KRT8P9, ODCP, OR2B8, CAP2P1, KIF1C, PIEZO1P2, RP4-614C10.4,
RP11-402G3.6, IQCF4P, RP11-466F5.9, RP5-1189B24.1, ZNF285CP, MTATP6P9, SEPSECS, RP11-364B6.2, CTAGE7P, KIF18BP1, ZNF114, AC006499.1, CTA-714B7.4, RP11-96L14.8, RHEBL1, SHPK, CTD-2557P19.4, BTBD19, AC132008.1, IGKV1D-37, RP13-539F13.2, PRR9, OR9Q1, FABP5P14, PRSS55,
OR4A46P, ASTL, MTCO2P9, RP11-274J2.1, CIMAP1A, BCRP5, CTC-559E9.12, GBP7, MRPS21P9, IL9RP4, MESTP3, VSTM2B, IQSEC3, USP17L20, OR52K1, PEX26, RPL5P25, SLC13A5, OR6K2, AC073869.2, AVPR2, RP11-441M10.1, GSTA8P, MTCYBP20, PTPN5,
OR2A9P, AKIP1, RPL21P135, RPL17P1, RBPMSLP, CYP2W1, RP11-530I17.2, RPSAP24, RNF41, KRT8P49, SGCD, NFASC, RP11-331H2.3, CLCP1, RP11-101E19.8, RIMS2, AC016907.2, DDO, TMEM132D, RP11-159H10.1, RP11-113D19.9, KSR1, PMPCAP1, BPIFA3, OR4K3
